Organism: Caenorhabditis elegans
Source: WormBase anatomy annotations

Genes expressed here (6):
- med-1 (GATA-type domain-containing protein): WBPaper00004636
- nhr-2 (Nuclear hormone receptor family member nhr-2): uncertain, WBPaper00002779
- pha-4 (Defective pharyngeal development protein 4): WBPaper00040986; WBPaper00003134
- hnd-1 (Hand transcription factor 1): uncertain, WBPaper00006002
- egl-18 (Putative transcription factor egl-18): WBPaper00004833
- elt-6 (Transcription factor elt-6): WBPaper00004833

Genes expressed here: WBPaper00040986 (22):
- aptf-4 (Transcription factor aptf-4)
- attf-2 (AT hook Transcription Factor family)
- B0310.2 (C2H2-type domain-containing protein;Putative zinc finger protein B0310.2)
- ceh-36 (Homeobox protein ceh-36)
- die-1 (C2H2-type domain-containing protein)
- egl-27 (Egg-laying defective protein 27;GATA-type domain-containing protein)
- his-72 (Histone H3.3 type 2)
- hlh-1 (Myoblast determination protein 1 homolog)
- hmg-11 (HMG)
- hsp-3 (Heat shock 70 kDa protein C)
- lin-13 (Zinc finger protein lin-13)
- lsy-27 (Zinc finger protein lsy-27)
- med-2 (GATA-type domain-containing protein)
- mml-1 (BHLH domain-containing protein;Protein WBSCR14 homolog)
- pes-1 (Forkhead box protein pes-1)
- ref-1 (Regulator of fusion ref-1)
- sdc-2 (Sex determination and dosage compensation protein sdc-2)
- sdz-28 (BTB domain-containing protein)
- sea-1 (T-box transcription factor 18)
- skr-8 (Skp1-related protein)
- tbx-35 (T-box transcription factor tbx-35)
- ZK185.1 (C2H2-type domain-containing protein;Coiled-coil domain-containing protein 52)

Structure: MSaaa
embryonic cell
Identifier: WBbt:0006438
Parent terms: is a embryonic cell
